Organism: Homo sapiens
Source: DGIdb

Targets (4):
- CYP1A2 (cytochrome P450 family 1 subfamily A member 2): DTC
- KCNH2 (potassium voltage-gated channel subfamily H member 2): DTC
- CYP2D6 (cytochrome P450 family 2 subfamily D member 6 (gene/pseudogene)): DTC
- HTR4 (5-hydroxytryptamine receptor 4): inhibitor; GuideToPharmacology

Compound: SB 204070
